# ROR2 (ROR family WNT receptor 2)

Organism: Homo sapiens
Source: KEA3, HIPPIE library
Content: binding partners from HIPPIE

Interacting proteins (51):
- HSP90AA1 (heat shock protein 90 alpha family class A member 1)
- MAP3K7 (mitogen-activated protein kinase kinase kinase 7)
- EYA2 (EYA transcriptional coactivator and phosphatase 2)
- RBPMS (RNA binding protein, mRNA processing factor)
- PTPN12 (protein tyrosine phosphatase non-receptor type 12)
- MTMR9 (myotubularin related protein 9)
- ILKAP (ILK associated serine/threonine phosphatase)
- DAB1 (DAB adaptor protein 1)
- MAGED1 (MAGE family member D1)
- TPTE (transmembrane phosphatase with tensin homology)
- IKBKG (inhibitor of nuclear factor kappa B kinase regulatory subunit gamma)
- DUSP18 (dual specificity phosphatase 18)
- NXF1 (nuclear RNA export factor 1)
- TAB1 (TGF-beta activated kinase 1 (MAP3K7) binding protein 1)
- DUSP10 (dual specificity phosphatase 10)
- FZD2 (frizzled class receptor 2)
- C1orf94 (chromosome 1 open reading frame 94)
- HSP90AB1 (heat shock protein 90 alpha family class B member 1)
- STYX (serine/threonine/tyrosine interacting protein)
- TMEM17 (transmembrane protein 17)
- FZD5 (frizzled class receptor 5)
- CRX (cone-rod homeobox)
- DUS1L (dihydrouridine synthase 1 like)
- MTMR6 (myotubularin related protein 6)
- HNRNPL (heterogeneous nuclear ribonucleoprotein L)
- TMEM216 (transmembrane protein 216)
- DUSP29 (dual specificity phosphatase 29)
- PTPN11 (protein tyrosine phosphatase non-receptor type 11)
- PTPN7 (protein tyrosine phosphatase non-receptor type 7)
- PPM1A (protein phosphatase, Mg2+/Mn2+ dependent 1A)
- DAZAP2 (DAZ associated protein 2)
- DUSP6 (dual specificity phosphatase 6)
- ZMYM4 (zinc finger MYM-type containing 4)
- CDC25C (cell division cycle 25C)
- PPM1F (protein phosphatase, Mg2+/Mn2+ dependent 1F)
- WNT1 (Wnt family member 1)
- PTPRR (protein tyrosine phosphatase receptor type R)
- PTPN20 (protein tyrosine phosphatase non-receptor type 20)
- DUSP21 (dual specificity phosphatase 21)
- CDC14A (cell division cycle 14A)
- ROR2 (ROR family WNT receptor 2)
- DUSP19 (dual specificity phosphatase 19)
- MTMR1 (myotubularin related protein 1)
- PPP3CB (protein phosphatase 3 catalytic subunit beta)
- PTPN6 (protein tyrosine phosphatase non-receptor type 6)
- WNT5A (Wnt family member 5A)
- MOV10 (Mov10 RNA helicase)
- PRR20A (proline rich 20A)
- NTRK1 (neurotrophic receptor tyrosine kinase 1)
- MTMR2 (myotubularin related protein 2)
- PPM1B (protein phosphatase, Mg2+/Mn2+ dependent 1B)
